transmembrane receptor protein serine/threonine kinase binding
Arabidopsis thaliana, Gene Ontology annotations

Binding to a receptor that spans a cell membrane and possesses protein serine/threonine kinase activity.

Identifier: GO:0070696
Parent terms: is a receptor serine/threonine kinase binding
Aspect: molecular function
Evidence codes: IPI physical interaction

Genes annotated directly (8):
- PUB14 (plant U-box 14): enables, IPI with SD1-29 PMID:18552232; IPI with AT4G27300 PMID:18552232; IPI with RK3 PMID:18552232; IPI with RK1 PMID:18552232; 3 more
- AT4G37295 (uncharacterized protein): enables, IPI with LRR XI-23 PMID:30581155
- PUB38 (plant U-box 38): enables, IPI with SD1-29 PMID:18552232; IPI with RK3 PMID:18552232; IPI with RK1 PMID:18552232; IPI with RK2 PMID:18552232
- PUB45 (plant U-box 45): enables, IPI with SD1-29 PMID:18552232
- PUB29 (plant U-box 29): enables, IPI with SD1-29 PMID:18552232
- PUB9 (plant U-box 9): enables, IPI with SD1-29 PMID:18552232; IPI with AT4G27300 PMID:18552232; IPI with RK3 PMID:18552232; IPI with RK1 PMID:18552232; 3 more
- SAUL1 (senescence-associated E3 ubiquitin ligase 1): enables, IPI with SD1-29 PMID:18552232
- PUB13 (plant U-box 13): enables, IPI with SD1-29 PMID:18552232; IPI with AT4G27300 PMID:18552232; IPI with RK3 PMID:18552232; IPI with RK1 PMID:18552232; 3 more
